Set: PMC2787730 F9
Species: Homo sapiens
Database: Enrichr library PFOCR Pathways 2023
Study: PMC2787730
Set type: genes read from a pathway figure of a published paper
Resource: https://pfocr.wikipathways.org/

Genes (71):
- CCL13 (C-C motif chemokine ligand 13)
- CCL14 (C-C motif chemokine ligand 14)
- CCL15 (C-C motif chemokine ligand 15)
- CCL16 (C-C motif chemokine ligand 16)
- CCL19 (C-C motif chemokine ligand 19)
- CCL19-PS1
- CCL2 (C-C motif chemokine ligand 2)
- CCL20 (C-C motif chemokine ligand 20)
- CCL21 (C-C motif chemokine ligand 21)
- CCL21A
- CCL21B
- CCL21D
- CCL23 (C-C motif chemokine ligand 23)
- CCL25 (C-C motif chemokine ligand 25)
- CCL3 (C-C motif chemokine ligand 3)
- CCL4 (C-C motif chemokine ligand 4)
- CCL7 (C-C motif chemokine ligand 7)
- CCR2 (C-C motif chemokine receptor 2)
- CCR3 (C-C motif chemokine receptor 3)
- CCR4 (C-C motif chemokine receptor 4)
- CCR6 (C-C motif chemokine receptor 6)
- CCR7 (C-C motif chemokine receptor 7)
- CCR9 (C-C motif chemokine receptor 9)
- CNTF (ciliary neurotrophic factor)
- CNTFR (ciliary neurotrophic factor receptor)
- CSF2 (colony stimulating factor 2)
- CSF2RB (colony stimulating factor 2 receptor subunit beta)
- CSF2RBP1 (CSF2RB pseudogene 1)
- CSF3 (colony stimulating factor 3)
- CSF3R (colony stimulating factor 3 receptor)
- CTF1 (cardiotrophin 1)
- CXCL1 (C-X-C motif chemokine ligand 1)
- CXCL12 (C-X-C motif chemokine ligand 12)
- CXCL13 (C-X-C motif chemokine ligand 13)
- CXCL14 (C-X-C motif chemokine ligand 14)
- CXCL2 (C-X-C motif chemokine ligand 2)
- CXCL5 (C-X-C motif chemokine ligand 5)
- CXCL6 (C-X-C motif chemokine ligand 6)
- GM10591
- GM12407
- GM13304
- GM13305
- GM21104
- GM2564
- IL11 (interleukin 11)
- IL11RA (interleukin 11 receptor subunit alpha)
- IL11RA1
- IL11RA2
- IL15 (interleukin 15)
- IL15RA (interleukin 15 receptor subunit alpha)
- IL2 (interleukin 2)
- IL21 (interleukin 21)
- IL2RA (interleukin 2 receptor subunit alpha)
- IL2RB (interleukin 2 receptor subunit beta)
- IL2RG (interleukin 2 receptor subunit gamma)
- IL3 (interleukin 3)
- IL3RA (interleukin 3 receptor subunit alpha)
- IL4 (interleukin 4)
- IL6 (interleukin 6)
- IL6R (interleukin 6 receptor)
- IL6ST (interleukin 6 cytokine family signal transducer)
- IL7 (interleukin 7)
- IL7R (interleukin 7 receptor)
- IL9 (interleukin 9)
- IL9R (interleukin 9 receptor)
- LEP (leptin)
- LEPR (leptin receptor)
- LIF (LIF interleukin 6 family cytokine)
- LIFR (LIF receptor subunit alpha)
- OSM (oncostatin M)
- OSMR (oncostatin M receptor)
